Phenotype: viability: increased (ethanol)
Species: Saccharomyces cerevisiae S288C
Database: Saccharomyces Genome Database phenotype annotations
Parent terms: is a viability: increased

Genes whose perturbation gives this phenotype (4):
- DOG1 (2-deoxyglucose-6-phosphatase): overexpression, classical genetics, ethanol tolerance markedly increased relative to the control PMID:20600383
- HAL1 (Hal1p): overexpression, classical genetics, ethanol tolerance markedly increased relative to the control PMID:20600383
- INO1 (inositol-3-phosphate synthase INO1): overexpression, classical genetics, ethanol tolerance markedly increased relative to the control PMID:20600383
- MSN2 (stress-responsive transcriptional activator MSN2): overexpression, classical genetics, ethanol tolerance markedly increased relative to the control; N-terminally truncated, missing amino  PMID:20600383
